Organism: Caenorhabditis elegans
Source: Alliance of Genome Resources disease annotations
Evidence codes: IEA electronic annotation

Associated genes (1):
- nuo-5 (NADH-ubiquinone oxidoreductase 75 kDa subunit, mitochondrial): implicated via orthology, IEA based on ND-75 (Dme), NDUFS1 (Hsa)

Disease: nuclear type mitochondrial complex I deficiency 5
A nuclear type mitochondrial complex I deficiency that has material basis in homozygous or compound heterozygous mutation in the NDUFS1 gene on chromosome 2q33.3.
Identifier: DOID:0112068
Synonyms: MC1DN5; NDUFS1-related condition
Parent terms: is a autosomal recessive disease; is a nuclear type mitochondrial complex I deficiency
